Organism: Caenorhabditis elegans
Source: Alliance of Genome Resources disease annotations
Evidence codes: IEA electronic annotation; IMP mutant phenotype

Associated genes (7):
- hop-1 (Presenilin hop-1): implicated via orthology, IEA based on Psn (Dme)
- sel-12 (Presenilin sel-12): implicated via orthology, IEA based on Psn (Dme)
- djr-1.1 (Glutathione-independent glyoxalase DJR-1.1): implicated via orthology, IEA based on DJ-1α (Dme), dj-1β (Dme)
- djr-1.2 (Glutathione-independent glyoxalase DJR-1.2): implicated via orthology, IEA based on DJ-1α (Dme), dj-1β (Dme)
- fcho-1 (FCH domain only protein 2): implicated via orthology, IEA based on Sgip1 (Dme)
- pink-1 (Serine/threonine-protein kinase pink-1, mitochondrial): implicated via orthology, IEA based on Pink1 (Dme), pink1 (Dre)
- unc-26 (Synaptojanin): implicated, IMP PMID:35349396; IMP (s1710) PMID:35065714

Further genes annotated to more specific terms (12):
- catp-7 (Cation-transporting ATPase)
- gakh-1 (Protein kinase domain-containing protein)
- vps-13A (Vacuolar protein sorting-associated protein 13)
- rab-39 (Ras-related protein rab-39)
- mtp-18 (Mitochondrial fission process protein 1)
- catp-5 (Cation-transporting ATPase;Cation-transporting ATPase catp-5)
- dnj-25 (J domain-containing protein)
- fzo-1 (Transmembrane GTPase fzo-1)
- catp-6 (Cation-transporting ATPase 13A3;Cation-transporting P-type ATPase N-terminal domain-containing protein;putative cation-transporting ATPase catp-6)
- pdr-1 (E3 ubiquitin-protein ligase parkin;RBR-type E3 ubiquitin transferase;Ubiquitin-like domain-containing protein)
- exc-14 (RING-type domain-containing protein)
- Y71H2AM.20 (Serine/threonine-protein phosphatase 2A activator)

Disease: early-onset Parkinson's disease
A Parkinson's disease characterized by onset of motor symptoms earlier than typically seen, usually prior to 50 years of age.
Identifier: DOID:0060894
Synonyms: early-onset Parkinson disease; young-onset Parkinson disease
Parent terms: is a Parkinson's disease
Child terms with annotated genes: Parkinson's disease 2 (2); Parkinson's disease 6 (4); Parkinson's disease 7 (2); Kufor-Rakeb syndrome (3); Parkinson's disease 19A (2); juvenile-onset Parkinson's disease (3); Parkinson's disease 23 (1); Parkinson's disease 20 (1); Parkinson's disease 25 (1); Waisman syndrome (1)
